# excretion

Organism: Danio rerio
Source: ZFIN single-gene phenotypes, by affected structure or process
Aspect: biological process

The elimination by an organism of the waste products that arise as a result of metabolic activity. These products include water, carbon dioxide (CO2), and nitrogenous compounds.

Genes whose perturbation gives this phenotype (5):
- dnaaf1 (dynein axonemal assembly factor 1): (disrupted) dnaaf1<hu255H/hu255H> (TL) ZDB-PUB-080414-5
- slc26a6l1 (solute carrier family 26 member 6, like 1): (decreased magnitude) WT + MO1-slc26a6l1 ZDB-PUB-091023-17
- slc20a1a (solute carrier family 20 member 1a): (disrupted) AB/TL + MO1-slc20a1a ZDB-PUB-200828-26
- glis2b (GLIS family zinc finger 2b): (disrupted) WT + MO1-glis2b ZDB-PUB-131025-1
- slc26a3.1 (solute carrier family 26 member 3): (decreased magnitude) WT + MO1-slc26a3.1 ZDB-PUB-091023-17

Further genes annotated to more specific terms (2):
- ptbp1a (polypyrimidine tract binding protein 1a)
- slc71a1-1 (solute carrier family 71 member 1-1)

Identifier: GO:0007588
Parent terms: is a system process
Child terms with annotated genes: defecation (1); ammonium excretion (1)
